Organism: Homo sapiens
Source: Enrichr library GlyGen Glycosylated Proteins 2022
Set type: proteins carrying a glycan
Resource: https://www.glygen.org/

Genes (24):
- APOD (apolipoprotein D)
- ASPN (asporin)
- AZGP1 (alpha-2-glycoprotein 1, zinc-binding)
- BGN (biglycan)
- CALU (calumenin)
- CD44 (CD44 molecule (IN blood group))
- CD59 (CD59 molecule (CD59 blood group))
- CLU (clusterin)
- EGFR (epidermal growth factor receptor)
- FBLN1 (fibulin 1)
- FMOD (fibromodulin)
- GLG1 (golgi glycoprotein 1)
- HP (haptoglobin)
- HPX (hemopexin)
- KLK3 (kallikrein related peptidase 3)
- LAMP1 (lysosome associated membrane protein 1)
- LAMP2 (lysosome associated membrane protein 2)
- LTF (lactotransferrin)
- LUM (lumican)
- PIGR (polymeric immunoglobulin receptor)
- PIP (prolactin induced protein)
- POSTN (periostin)
- PSAP (prosaposin)
- RCN1 (reticulocalbin 1)

Gene set: G65019XG
